Resolution of AP sites via the multiple-nucleotide patch replacement pathway
Rattus norvegicus, Reactome, Enrichment Map gene sets

Identifier: 10184221
Note: members projected from human orthologs

Genes (25):
- Pold1 (DNA polymerase delta 1, catalytic subunit)
- Rpa2 (replication protein A2)
- Pold3 (DNA polymerase delta 3, accessory subunit)
- Pole3 (DNA polymerase epsilon 3, accessory subunit)
- Pole4 (DNA polymerase epsilon 4, accessory subunit)
- Fen1 (flap structure-specific endonuclease 1)
- Parp1 (poly (ADP-ribose) polymerase 1)
- Apex1 (apurinic/apyrimidinic endodeoxyribonuclease 1)
- Pold4 (DNA polymerase delta 4, accessory subunit)
- Lig1 (DNA ligase 1)
- Rpa3 (replication protein A3)
- Rfc1 (replication factor C subunit 1)
- Pole (DNA polymerase epsilon, catalytic subunit)
- Pcna (proliferating cell nuclear antigen)
- Rfc2 (replication factor C subunit 2)
- Parg (poly (ADP-ribose) glycohydrolase)
- Polb (DNA polymerase beta)
- Pole2 (DNA polymerase epsilon 2, accessory subunit)
- Pold2 (DNA polymerase delta 2, accessory subunit)
- Rfc4 (replication factor C subunit 4)
- Adprs (ADP-ribosylserine hydrolase)
- Rpa1 (replication protein A1)
- Rfc3 (replication factor C subunit 3)
- Rfc5 (replication factor C subunit 5)
- Parp2 (poly (ADP-ribose) polymerase 2)
